Organism: Mus musculus
Source: Gene Ontology annotations
Aspect: biological process
Evidence codes: IDA direct assay

Genes annotated directly (1):
- Gata4 (GATA binding protein 4): involved in, IDA (occurs in ventricular cardiac muscle cell; part of response to ischemia; part of vascular wound healing) PMID:25590961

Further genes annotated to more specific terms (3):
Pparg, Ager, Abi3bp

GO term: negative regulation of connective tissue replacement
Any process that stops, prevents or reduces the frequency, rate or extent of connective tissue replacement.
Identifier: GO:1905204
Synonyms: down regulation of connective tissue replacement; down-regulation of connective tissue replacement; downregulation of connective tissue replacement
Parent terms: is a negative regulation of tissue remodeling; is a regulation of connective tissue replacement
Regulates: negatively regulates connective tissue replacement
Child terms with annotated genes: negative regulation of connective tissue replacement involved in inflammatory response wound healing (3)
